GO term: regulation of calcium ion import across plasma membrane
Species: Sus scrofa
Database: Gene Ontology annotations
Description: Any process that modulates the frequency, rate or extent of calcium ion import across plasma membrane.
Identifier: GO:1905664
Parent terms: is a regulation of calcium ion import; is a regulation of calcium ion transmembrane transport
Regulates: regulates calcium ion import across plasma membrane
Child terms with annotated genes: positive regulation of calcium ion import across plasma membrane (2)
Aspect: biological process
Evidence codes: IEA electronic annotation

Genes annotated directly (1):
- FYN (FYN proto-oncogene, Src family tyrosine kinase): involved in, IEA

Further genes annotated to more specific terms (2):
- GRM6 (glutamate metabotropic receptor 6)
- MS4A1 (membrane spanning 4-domains A1)
